Organism: Rattus norvegicus
Source: Gene Ontology annotations
Aspect: cellular component
Evidence codes: IBA biological aspect of ancestor; IDA direct assay; IEA electronic annotation; ISO sequence orthology; ISS sequence or structural similarity

Genes annotated directly (12):
- Aldob (aldolase, fructose-bisphosphate B): located in, IDA PMID:234468
- Ccdc47 (coiled-coil domain containing 47): located in, ISS; IEA; ISO
- Maco1 (macoilin 1): is active in, IBA | located in, IEA; ISS; ISO
- Tmem97 (transmembrane protein 97): located in, ISS; IEA; ISO
- Plod1 (procollagen-lysine, 2-oxoglutarate 5-dioxygenase 1): located in, IEA
- Piga (phosphatidylinositol glycan anchor biosynthesis, class A): located in, IEA; ISO
- Plod2 (procollagen lysine, 2-oxoglutarate 5-dioxygenase 2): located in, IEA; ISO
- Zc3h12a (zinc finger CCCH type containing 12A): located in, ISS; IEA; ISO
- Pi4kb (phosphatidylinositol 4-kinase beta): located in, IEA
- Uba1 (ubiquitin-like modifier activating enzyme 1): located in, ISO
- Suco (SUN domain containing ossification factor): located in, IEA
- Rho (rhodopsin): located in, IDA PMID:2525480

Further genes annotated to more specific terms (46):
- Rpl11 (ribosomal protein L11)
- Sec61b (SEC61 translocon subunit beta)
- Sec61a2 (SEC61 translocon subunit alpha 2)
- Rpsa (ribosomal protein SA)
- Rps23 (ribosomal protein S23)
- Arl6ip1 (ARL6 interacting reticulophagy regulator 1)
- Rp9 (RP9, pre-mRNA splicing factor)
- Rps15 (ribosomal protein S15)
- Rps3 (ribosomal protein S3)
- Rpl29 (ribosomal protein L29)
- Epm2a (EPM2A glucan phosphatase, laforin)
- Rpl27 (ribosomal protein L27)
- Rpl32 (ribosomal protein L32)
- Rps18l1 (ribosomal protein S18-like 1)
- Sec61a1 (SEC61 translocon subunit alpha 1)
- Sec61gl2 (Sec61 translocon subunit gamma like 2)
- Rpl31l2 (ribosomal protein L31-like 2)
- Ssr3 (signal sequence receptor subunit 3)
- Ssr4 (signal sequence receptor subunit 4)
- Rpl31l7 (ribosomal protein L31 like 7)
- Rpl35 (ribosomal protein L35)
- LOC102550734 (60S ribosomal protein L31-like)
- Rpl10 (ribosomal protein L10)
- Srpra (SRP receptor subunit alpha)
- Rpl23 (ribosomal protein L23)
- Sec61g (Sec61 translocon subunit gamma)
- Rps17 (ribosomal protein S17)
- Srprb (SRP receptor subunit beta)
- Rps20 (ribosomal protein S20)
- Rpl31l9 (ribosomal protein L31 like 9)
- Rps16 (ribosomal protein S16)
- Uba52 (ubiquitin A-52 residue ribosomal protein fusion product 1)
- Rps18 (ribosomal protein S18)
- Gnrh1 (gonadotropin releasing hormone 1)
- LOC100910017 (60S ribosomal protein L31-like)
- Rpl31l12 (ribosomal protein L31 like 12)
- Rpl31 (ribosomal protein L31)
- Rps28 (ribosomal protein S28)
- Alg5 (ALG5, dolichyl-phosphate beta-glucosyltransferase)
- Rps26 (ribosomal protein S26)
- Rpl6 (ribosomal protein L6)
- Rpl31l15 (ribosomal protein L31 like 15)
- Sec61gl4 (SEC61 translocon subunit gamma like 4)
- Rps29 (ribosomal protein S29)
- Mgat2 (alpha-1,6-mannosyl-glycoprotein 2-beta-N-acetylglucosaminyltransferase)
- LOC120093557 (60S ribosomal protein L31-like)

GO term: rough endoplasmic reticulum membrane
The lipid bilayer surrounding the rough endoplasmic reticulum.
Identifier: GO:0030867
Synonyms: RER membrane; rough ER membrane
Parent terms: is a endoplasmic reticulum membrane; is a bounding membrane of organelle; part of rough endoplasmic reticulum
Child terms with annotated genes: signal recognition particle receptor complex (3); translocon complex (9); cytoplasmic side of rough endoplasmic reticulum membrane (34)
